# protein unfolding

Organism: Bos taurus
Source: Gene Ontology annotations
Aspect: biological process
Evidence codes: IBA biological aspect of ancestor; IEA electronic annotation

The process of assisting in the disassembly of non-covalent linkages in a protein or protein aggregate, often where the proteins are in a non-functional or denatured state.

Genes annotated directly (4):
- ANGPTL4 (angiopoietin like 4): involved in, IEA
- PEX6 (peroxisomal biogenesis factor 6): involved in, IBA
- UBXN2B (UBX domain protein 2B): involved in, IEA
- VCP (valosin containing protein): involved in, IEA

Identifier: GO:0043335
Parent terms: is a cellular process
